GOBP_POSITIVE_REGULATION_OF_ISOTYPE_SWITCHING_TO_IGG_ISOTYPES
Homo sapiens, MSigDB 2026.2.Hs, GO biological process

positive regulation of isotype switching to IgG isotypes

Exact source: GO:0048304

Members (5):
IL4 MLH1 MSH2 PAXIP1 PMS2
